# MP_INCREASED_HEART_VENTRICLE_SIZE

Organism: Mus musculus
Source: MSigDB 2026.2.Mm, Mammalian Phenotype Ontology

increased average size of one or both heart ventricles compared to the average for a particular population

Members (175):
Abca1, Abl1, Ada, Adam17, Adam19, Adamts6, Adora2a, Alpk3, Ap2b1, Aplnr, Apol10b, Arb2a, Arhgap24, Atad5, Atp13a3, Atp1a1, Atp2a2, Atp6ap2, Baz1b, Bmp4, Brat1, Cacna1c, Casp8, Casq2, Cav1,
Cav3, Cavin1, Cert1, Chga, Chrd, Ckm, Ckmt2, Cnot3, Col11a1, Col1a1, Cox7a1, Csrp3, Ctnna3, Ctsl, Cyp2j5, Des, Dnah11, Dnah5, Dnd1, Dsc2, Ecsit, Eftud2, Egfr, Eng, Epo,
Erg, Ergic2, Ergic3, Fbn1, Fitm1, Fkbp1b, Fnip1, Foxj1, Fzd8, Gaa, Gata5, Gcdh, Gla, Gngt2, Gpld1, Gucy1a1, Hdac9, Hexim1, Hey2, Hif3a, Hmga1, Hmox1, Hoxa1, Hras, Hspb8,
Ier3, Ift172, Igf2r, Ins2, Iqcb1, Irx4, Itgb3, Klf15, Klf3, Lama4, Lamp2, Ldb3, Lep, Lepr, Lox, Lpo, Lrp2, Ltbp4, Man1b1, Map3k12, Mapk7, Mb, Mir503hg, Mlip, Mrgprd,
Mthfd2, Mus81, Mybpc3, Myh10, Myh6, Myl2, Mylk3, Nat8f5, Ncor1, Ndst1, Ndufs6, Nedd4l, Nexn, Nos1, Nos3, Nppa, Ntf3, Oxa1l, Parp2, Pcnt, Pdc, Pdgfa, Pdgfrb, Pdlim5, Pfkm,
Phc1, Pkd1, Pla2g4a, Plat, Platr4, Pnpla2, Ppp3r1, Prdm15, Ptpn11, Raf1, Rai2, Robo1, Rreb1, Rxfp3, Ryr2, S100a1, Scn2b, Sema3a, Sema3d, Sirt1, Skil, Slc10a2, Slc2a12, Slc6a4, Slc8a1,
Slit3, Smtn, Snrk, Sod3, Sos1, Synm, Tal1, Tbx2, Terc, Thbs4, Timp4, Tnnc1, Tonsl, Trappc10, Trex1, Trim63, Trpm2, Ttn, Vav2, Vav3, Vdr, Vegfb, Vip, Zdhhc16, Zfp418

Exact source: MP:0008772
